OSRC2 KIDNEY TenPx20
Homo sapiens, Enrichr library CCLE Proteomics 2020

Set type: proteins with high abundance in a cell line or tissue by mass spectrometry
Resource: https://portals.broadinstitute.org/ccle

Genes (533):
HOXD11, CDH6, CD99L2, FRMD8, DDIT4, CCDC127, RARRES2, LGALS1, PDIA3, ITGA3, SMTN, MANBAL, SGK2, SEMA4B, STK17A, NNMT, RIC1, ATP8B3, ITGB1BP1, UBR3, HPCAL1, LRRC8C, BICC1, TENT5C, NMI,
RIPOR1, RAB40C, FLNA, MYL9, HFE, RAB9A, NFE2L3, RRAD, SH3RF1, KDM4C, RND3, ATMIN, PLS3, IGFBP3, SNAP23, BHMT, ADCY9, POLD4, MGLL, IRS2, HK1, USP43, MAP7D1, ULK1, DISP2,
PCDHB7, FHL2, MXRA7, EPN1, ARHGEF17, APOL2, HPCA, PACS1, PRPH, ARHGAP22, CDC42EP1, NDUFAF6, UNC93B1, PLOD2, TTN, DYSF, TRAM1, PLCB4, SLC9A3, CAVIN3, BST2, RBCK1, RTEL1, NOB1, SIRPA,
GNAZ, OSBPL7, ADM, KCTD14, ITCH, SEMA6A, SAMD8, NPHP3, SERPINA5, L3MBTL2, TXNDC11, SPAG9, EEA1, NBEAL1, CORO1C, ADAM9, BCAR1, APBA1, KMO, SHMT1, TGM2, KIF16B, CD40, CSRP3, TENT5A,
IL17RA, NPEPL1, BICD1, LOXL2, PLSCR3, LRRC59, KCNQ1, CRTAP, RAP1A, RILP, AP2A1, B4GALT7, PPIB, BET1, MVP, GAREM1, SH3BP5L, OGFRL1, FGB, DEGS1, CHMP6, PARP4, RASSF4, MYOF, GALNT16,
TRIM22, IKBIP, CD200, TRDMT1, CAV1, DLG5, PRCP, L3HYPDH, NCALD, TBL1X, SPATA2, RAB9B, CDHR2, P3H2, NIN, LPP, HS1BP3, MYH9, TMEM184B, HOGA1, HAVCR1, UGT1A9, EGFR, PKLR, PLCXD1,
KIFC3, AHNAK, PFKFB3, ITGB8, SGMS2, ECD, ASAP3, NR3C1, EDIL3, CLDN2, TMTC3, TGM5, NEXN, TLN2, SPOCK1, LIPA, PLA2G15, ENPEP, DENND5A, FAH, RAB18, SLC39A10, ZNF395, APBB1IP, MSRB3,
PPP1R13L, GALNT1, IFT52, TENM4, GRAMD1A, SNX21, RNPEPL1, GPNMB, SLC22A9, USP31, VOPP1, SYNPO, DNAJC1, DNASE1L1, SNAPC1, ULBP3, CAPN8, RHBDD3, CDK18, AKR1B1, COXFA4L2, PICALM, ALDH3B1, RTL1, AAK1,
ABHD12, FAM219B, CDK14, RBKS, GPRC5C, HPS1, CYRIA, RHOB, MYL6, CPNE8, DENND5B, AP2B1, FMNL1, PTPRM, BCAP29, EFCAB7, TNS2, SEC14L2, SIK2, LAMP2, MYLK, TNFSF10, CNPY4, TCN2, GNB2,
SENP8, PIGW, P2RX4, RNASET2, RCAN3, OSTC, PFKP, AURKAIP1, MICAL3, EMP3, SOSTDC1, BAG3, WWTR1, MYL12A, TOX, GNAI2, SPAG17, WHR1, XIRP2, GIT2, CCDC9B, TOR4A, TRIP13, NLGN2, RAB8B,
ARHGAP29, TRADD, SLC22A3, FKBP7, BIN1, ITGB1, EPS8L2, SLC4A10, ZDHHC16, RNF213, NIPAL3, TRIM5, TSPAN9, UBTD1, STXBP4, PLIN3, VASN, RBMS2, KIRREL1, ADIPOR2, EIF2AK4, NOL3, APOL6, ZNFX1, SULT1C2,
ILK, P4HA1, TBC1D8B, PIGS, TBCK, ZC3H7B, RSU1, TM2D3, FGG, C4orf33, ITPRIP, SNX33, PLEKHA2, BABAM2, CLCC1, IFFO2, DYNLT2B, CPNE5, ERAP2, PLA2G4F, CD82, MED12L, FMNL3, TSPAN31, BCL2L12,
LRRFIP2, GALNT2, MAP7D2, TEP1, FSTL3, PEA15, FAS, TANC2, DISP1, FNDC3B, NEK6, TVP23C, RAB11FIP5, CES3, TTC13, TACC1, P3H4, AGT, MLF2, PIP4K2A, TPM1, SAT2, GGT1, CEP250, PLXDC2,
CAVIN1, RAC2, TBC1D2, MRTFA, MYO1E, LCP1, UACA, TMEM9, ZNF821, NRP1, MTUS1, B3GNT9, ZNF592, VIM, ZNF594, NCOR2, MON1B, DCAF12L1, RDX, JAK1, CARD10, RAI14, CD63, G6PD, EEF1AKMT1,
TRIOBP, ATP11C, IMMP1L, PRKCA, PCSK5, CALU, RHBDF2, PAX8, DAPK3, HSPB8, TNK1, PROCR, PAPLN, ARL6IP1, MSN, BEND7, S100A13, ATP13A3, ANXA2, LNPEP, CSF1, SMPD1, DSTYK, CAV2, SLC46A3,
FGFR2, HLA-E, TGFB1, CILP2, LARP6, ACOX2, GPRC5B, GRB14, MVB12A, PALMD, ANKS3, TCEAL9, TSR3, EHD2, SMAD3, CHST14, KIF26A, CLPTM1, HEXIM2, ERGIC1, TYK2, GOSR2, MICA, NTN4, GNAI1,
SDF4, ROR2, B3GALT5, RRAS, KCP, GSTM2, ADPGK, SLC43A3, EPDR1, CXorf38, ANO10, CCND1, ITGB3, TRIP6, SLC16A3, ZNF813, USP9Y, TGFA, TGFB2, CKAP4, SELENOO, BMP2K, TRAM2, PLBD2, P3H1,
TNS1, LDAF1, LIMS1, RIPK2, PRKAA2, SECISBP2L, CEP120, UGGT2, IDE, KIFBP, B9D1, NEFL, KCNMA1, CAMLG, TMEM230, ZBTB45, EHD4, C1QL1, DCBLD2, VEGFA, PTGS1, ARHGEF5, SPART, CLTA, SEMA7A,
FHOD1, CTSZ, AHNAK2, SACS, P4HA2, SEC11A, DNM3, CD99, MYH11, RPUSD2, VPS13C, ZYX, GSTA4, RIN2, P4HB, LYRM9, CD151, TNFAIP2, BLVRA, MITF, PAGE2B, COPS7A, SEC23IP, TCIRG1, UGT1A10,
LPCAT1, KLHL13, F3, LACTB, NF2, OLFM2, PLXNB2, CSRP2, PRNP, SERPINE1, ACLY, MAGED2, POFUT1, AKAP13, GFRA1, NAT9, NEFM, SLC2A1, ZNF142, PPIC, CCNDBP1, ANXA4, NEFH, GBF1, PPP1R37,
HM13, CD109, PDLIM7, CD44, S100A10, CNN2, PARP14, TTYH2, SLITRK4, YIF1B, SLC9D1, PTPN1, GLIPR1, WDR87, ANO2, AKT1S1, RRBP1, PRKCE, KIAA0513, AP2M1, CDR2L, PRKCQ, HOMER3, ZNF511, GAL3ST1,
RELN, POGLUT2, PVR, ITGA5, CA12, IGFBP7, DES, SLC15A4
